Organism: Homo sapiens
Source: singleCellBase
Tissue: Thyroid

Markers, PMID 30517642 (1):
- FCGR3A (Fc gamma receptor IIIa)

Cell type: Natural killer cells, Thyroid
Subtypes: Orbital-infiltrating natural killer cells
Papers: Insights Into Local Orbital Immunity: Evidence for the Involvement of the Th18 Cell Pathway in Thyroid-Associated Ophthalmopathy
